# glycosylphosphatidylinositol anchor biosynthesis

Organism: Homo sapiens
Source: Harmonizome dataset KEGG Pathways
Set type: pathway
Association: protein-pathway associations from curated pathways
Measurement: association by literature curation

Genes (23):
PIGH, PIGU, PIGA, PIGC, PIGV, PIGB, PIGX, GPAA1, PIGN, GPLD1, PIGP, PIGF, PIGT, PGAP1, PIGK, PIGM, PIGZ, PIGW, PIGQ, PIGG, PIGS, PIGO, PIGL
